# renal hypomagnesemia 4

Organism: Danio rerio
Source: Alliance of Genome Resources disease annotations
Evidence codes: IEA electronic annotation

A hypomagnesemia characterized by isolated hypomagnesemia due to renal loss with normal serum calcium levels and urinary calcium excretion that has material basis in homozygous mutation in the EGF gene on chromosome 4q25.

Associated genes (1):
- egf (epidermal growth factor): implicated via orthology, IEA based on EGF (Hsa)

Identifier: DOID:0060882
Synonyms: EGF-RELATED CONDITION; HOMG4; normocalciuric renal hypomagnesemia
Parent terms: is a primary hypomagnesemia; is a renal tubular transport disease
